Organism: Homo sapiens
Source: Enrichr library Orphanet Augmented 2021
Set type: genes associated with a disease
Resource: http://www.orphadata.org/

Genes (174):
CFAP418, RP1L1, ARHGEF18, TUB, KIAA1549, KIZ, BBS2, RP1, IFT38, KATNIP, TTC21B, IFT122, NPVF, ROM1, SCAI, DRC3, TMEM67, RBP3, ANKRD26, CEP126, ZNF326, LRP2BP, NEK2, SAMD15, PCNX4,
FAM227A, ZNF84, CRX, CCDC171, DNAH7, ZNF408, RSKR, AIPL1, PDE6B, RGR, IMPDH1, RLBP1, CRB1, NRL, SEMA4A, RDH12, ANKRD36, ALMS1, CLASP1, SRGAP3, TTLL5, ZNF875, FBXL2, CLASP2, SAG,
EYS, ARL2BP, CLUL1, REEP6, CNGA1, DHDDS, ARL6, RPGRIP1L, NR2E3, CAMSAP1, DZANK1, ARL3, TBC1D32, TTBK2, IMPG2, RP9, PRPF3, PDE6G, LRRC37BP1, GNAT1, IFT81, DHX57, CEP97, ABCA4, FAM161A,
INTU, PRPF31, CDHR1, PRPF4, CCDC40, IDH3B, PRPF6, TOPORS, AHR, CCP110, SNRNP200, CA4, RUFY2, ARR3, PCARE, USH2A, MAK, FSCN2, CHD6, LRRC49, PDC, SPATA7, OPN1LW, CLRN1, DHX38,
IMPG1, KLHL7, ICA1L, AHI1, OFD1, MSI2, EFHC1, KCNV2, IFT172, CEP290, POMGNT1, VSX2, GIGYF2, RPGR, MERTK, AGBL5, DZIP3, SREK1, RRH, CERKL, PDE6A, PROM1, RPE65, IFT140, PEX1,
ZNF513, CCDC181, CPLX4, CNGB1, SCAPER, GRM6, WDR17, IFT88, GUCA1B, LRIT1, PRPH2, IFT80, SUGP2, KIF27, TTC3, RHO, RP2, TTC8, KIF3A, TCTN2, WDR19, LRAT, PCDH15, MYO9A, IDH3A,
NAA25, PCM1, POLR3A, MTMR7, ANKRD17, TP53BP1, CEP95, HACE1, BEST1, SLC24A1, SAMD7, ELP1, TULP1, MATR3, ZC3H14, GPR179, PHIP, PRCD, MOK, PRPF8, HGSNAT, SLC7A14, AP3B2, RS1

Gene set: Retinitis pigmentosa ORPHA:791
